Structure: ABplppaaaa
Species: Caenorhabditis elegans
Database: Alliance of Genome Resources curated wild-type expression
Description: embryonic cell
Identifier: WBbt:0006650
Parent terms: is a embryonic cell

Genes expressed here (3):
- ten-1 (EGF-like domain-containing protein;Teneurin-1;Tox-GHH domain-containing protein): (Nematoda Life Stage, in situ reporter) PMID:15936327
- egl-18 (Putative transcription factor egl-18): (Nematoda Life Stage, in situ reporter) PMID:11532911
- elt-6 (Transcription factor elt-6): (Nematoda Life Stage, in situ reporter) PMID:11532911
